RHOBTB2 (Homo sapiens): relations recorded in MSigDB transcription factor motif sets

RHOBTB2 has its expression controlled by ATF2; CEBPA; GATA1; HLF; MAZ; NFIL3; PAX4; POU2F1; REPIN1; RFX1; TFAP4; TP53.